Organism: Homo sapiens
Source: miEAA, GO Annotations indirect mature

microRNAs (4):
- hsa-miR-1-3p
- hsa-miR-125b-5p
- hsa-miR-186-5p
- hsa-miR-19b-1-5p

microRNA set: squamous basal epithelial stem cell differentiation involved in prostate gland acinus development (GO:0060529)
